Transcription factor: ZNF514 (zinc finger protein 514)
Species: Homo sapiens
Database: ChEA3 tissue library, other lower GI
Content: genes co-expressed with the factor in samples of this tissue

Co-expressed genes (300):
SF3B1 DMTF1 DDX17 CEP95 OGT FAN1 ZNF655 HERC2P9 NPEPPS CLK4 DDX5 ZBTB1 ZC3H11A GPCPD1 RBL2 PAN3 POGZ WDR48 ZNF224 OGA SRSF6 HP1BP3 GOLGA8N PHF10 ZNF700
DHX15 CREBZF RCOR3 PCF11 NKTR MBTD1 MYSM1 MFN1 PRPF39 SACM1L THOC1 C2CD5 ZNF248 ZNF436 ZFP62 FAM111A ATP2C1 TIA1 ORMDL1 YTHDC2 SMAD4 TARBP1 PDCD6IP AGO4 PCMTD1
ZNF83 SFPQ FBXW2 ZC3H7A KLHL12 PCMTD2 MSL1 HBP1 POLI ZSCAN29 ZNF84 LONRF1 ZNF75D MARCHF7 PPM1B MARCHF6 DPY19L2P1 LUC7L2 TAS2R5 TBC1D4 WDR19 TENT2 TASOR CD46 ZNF207
VPS54 ZMYM2 CH17-258A22.4 CPSF6 ZNF33A AP1G1 SPAG9 USPL1 WDR11 WDR27 N4BP2L2 TIAL1 SNX14 FBXO3 CLK1 ZFAND5 DDX3X ANKRD10 WSB1 XPO1 UBN2 FNBP4 RC3H2 SLC35A5 ZMYND11
CDC16 PUM2 MIOS UBA5 UBA3 MSANTD2 MON2 ZNF37BP DDHD2 MED23 EPS15 NFYA WDR35 PAXBP1 TMEM181 FBXO11 MAP4K3 INTS6L FNBP1L ZFP28 POLR2B ZNF12 ZNF146 RASA1 TCF12
RGPD6 ADAM22 ZDHHC17 FUBP1 RBM26 KANSL1L OSBPL9 FHIP2A SOS1 ZNF780B TTC14 COG3 GPBP1 MATR3 NAPB TMEM168 MTX3 PPP4R3A TAS2R20 SPIN1 WDR26 FNTA ZNF182 IQCB1 TRAPPC13
DPY19L3 CNOT6 RPRD1A SPIN3 ZSCAN26 CNOT8 RNF146 FAR1 ZKSCAN1 BTBD1 TPP2 SMARCAD1 WDR5B CMTR2 ZNF736 RANBP2 ZBTB11 PAFAH1B1 FBXL3 KLHL9 ZNF638 CAPN7 TNKS2 AHSA2P SMC6
TMED8 IFT80 ELP1 ALG13 SLC25A36 KHDC4 NHLRC2 RBAK DYNC1LI2 NUDT13 TRAPPC6B NUP54 MAP3K7 PARP6 NUP58 SS18 IREB2 MTMR10 CEP43 UHRF2 PDE7A SP3 PAPOLA NUFIP2 USP33
RANBP6 HNRNPU BCLAF1 OTUD4 KATNBL1 RBM6 TAS2R6P TOP2B CASD1 PDS5A NRBF2P5 ZNF24 SRSF10 SLC35B3 NUP160 PRKD3 SLC25A40 CGGBP1 DPY19L2 ATOSA UBA6 RP11-192M23.1 ZFYVE16 NR2C1 LEMD3
RSRP1 BRAF TRIM33 ATR DCAF17 IPO8 TIGD7 GFM2 PTAR1 ABCA11P SEPTIN2 WDR75 CBR4 UBE3A BIRC2 G3BP1 RNF139 ATF2 ATXN7 HECTD1 PCNX4 UBE4A HNRNPK CDH12P2 MSL2
RABGGTB ZBTB44 BIVM ZNF510 ZNF443 PRKAR1A CCDC14 MTERF2 ZNF789 BMI1 CBFB SLC30A9 RMP64 SRSF1 PPP4R3B ALG10B EFCAB7 CIPC ZBTB26 RCBTB1 GSPT1 CDK13 NUP50 KLHL7 ZNF41
ANGEL2 ODR4 KLHL2 FAM20B NCBP1 RCBTB2 NHLRC3 SENP6 ZNF441 RASA2 PPM1A IGIP MINDY3 NSD3 AGL UBE2D3 MAP4K5 LATS1 VPS36 ZDHHC6 ATAD1 MIS12 PIGN PPP4R1L ZNF841
